Organism: Mus musculus
Source: DoRothEA, low-confidence levels D and E
Confidence scale: A (highest, curated) to E (lowest, predicted from motifs or co-expression)

Confidence E, negative mode of regulation (1):
Sytl4

Confidence E, positive mode of regulation (454):
Galnt2, Olfm3, Eif4g3, Dync1i2, Cd2, Bach1, Acsl5, Sycp2, Hmcn1, Mrpl48, Ubr3, Trem1, Idi2, Spin2g, Wdr64, Cfap96, Dclk1, Pnpla7, Or10x4, Ksr2, Cdkal1, Kat2b, Dab2, Ms4a8a, Pcdhb3,
Sdcbp2, Smc4, Cers6, Sv2a, Rock1, Ubr2, Mvb12b, Trim67, Spin2f, Dbx1, Colgalt2, Zfhx2, Cfap43, C87499, Nr1h3, Or4d10, Tpte, Gprc5c, Lum, Commd1, Tro, Zng1, Slc22a27, Pcm1, Nup85,
Arnt, Ank3, Bnc2, Cpd, Lipi, Or51l1, Fyb2, Ap3m2, Cxcl5, Rad21, Lyrm7, Spidr, Ssty1, Ly6g6d, Ak4, Slc22a26, Zeb1, Pbld2, Pramel39-ps, Galnt2l, Zfp449, Aatf, BC080695, Ccdc126, Ccnjl,
Abi3bp, Fndc1, Cop1, Plcb4, H1f8, Rad51, Klhl25, Or6k2, Nfat5, Trmu, Morn3, Capn6, Caps2, Snx7, Spata46, Crisp4, Asb15, Arhgap29, Cd69, Satb2, Myo3b, Oog4, Pramel55, Arfgef1, Cnga1,
Or10x1, Rnf138, Rnf138rt1, Ppp1r37, Clasp2, Ap3d1, Kcnj13, Ankub1, AAdacl4fm3, Zglp1, C130073F10Rik, Arid5b, Igf2bp3, Alkbh8, Ccdc178, Pigt, Myo3a, Pde4b, Ndufaf4, Rgs10, Gpr183, Cpne1, Serpinb8, Alyreffm1, Tmem44,
Pm20d2, Paxbp1, Sema6a, Wnt16, Scn8a, Arap2, Gsta3, Tmem218, Csn2, Smarca5, Rpl38, Fam227b, Srr, Chmp7, Agbl2, Spin2e, Cer1, Fn1, Slc35g1, C87414, Agtpbp1, Tmem273, Eif3h, Trdmt1, Dytn,
Sack1d, Dcph1, Nasp, Msantd3, Zfp266, Dyrk1a, Cav2, Smpd3, Adam32, Shc4, Slc22a29, Dnajb7, Rgs6, Or4d10c, Agbl3, Zcchc8, Cdh26, Dmbt1, Tmem59, Pramel13, Ldlr, Arhgap32, Anp32a, Rasgrp3, Sell,
Plin5, Aadacl4fm1, Slc22a28, Sh2d1a, Sec31a, Spin2d, Spg11, Pfdn5, Tmem35b, Rgs7, Pcdhga1, Oog3, Ptprc, Chd7, Kitl, Trip13, Mitf, Ror1, Nwd1, Epn2, Bcl11a, Taf1, Taf1a, Cep290, Six3,
Ift74, Adat2, Myof, Spag9, Tas2r139, Vps13a, Padi1, Gys2, Zfp398, Ppfia1, Uxt, Cav1, Sox2, Ttc17, Tmco5a, Oog1, Ssty2, Zfp14, Abcc4, Slc12a1, Rnf114, Acss3, Man2a1, Pramel4, Csn3,
Rapgef6, Actl6a, Nipal2, C2, Rassf5, Mtrex, Rhobtb1, Eif2ak1, Mlip, Clec3a, Pramel17, Cd300a, Pcnx4, Ahcyl1, Aldh1a1, Or4d10b, Zfp689, Ubap1l, Slc16a7, Bbx, Trpm7, Aldh1a7, Gphn, Cbx5, Atp11b,
Vrk2, Hsd17b4, Lrif1, Hmgn1, Sult1c1, Pcdhga7, Tbc1d4, Wdr82, Pramel1, Or51q1, Pramel11, Frmd5, Aadacl4fm5, Pramel5, Nrg4, Tmem45a2, Tas2r130, Kifap3, Sdad1, Vezt, Tg, Pbld1, Tmem165, Elovl7, Stab2,
Depdc1b, Pramel15, Ttc27, Uckl1, Abhd16a, Pcnx1, Prelid3b, Umps, Mylk3, Pdzd2, Eps15, Pramel52-ps, Aadacl4fm4, R3hdm2, BC061212, Tph2, Dhtkd1, Stip1, Esr1, Phf20l1, Polr2d, Abcc1, Pramel48, Tanc1, Dnase1l1,
Cbln2, Pramel6, Aadacl4, Rnf34, Lonrf2, Ppp6r3, Crppa, Paqr9, Slc22a30, Arl14epl, Rbp7, Crygs, Alyref, Setd2, Neto1, Mal2, Ro60, Grin3a, Eif3a, Hp, Heatr6, Stat4, Plekha1, Sipa1l1, Tbx15,
Slc14a1, Pramel7, Il1rn, Cerk, Hint3, Rnf44, Rnf185, Tat, Odam, Ubac2, Fgl1, Pramel14, Phka1, Pate4, Ltn1, Zfp532, Sox5, Unc5d, Ikzf2, Heatr4, Mgat5b, Rbfox2, Robo1, Cep95, Or4f7,
Abcb5, Alyref2, Tmem126a, Or51q1c, Gnat3, Osbpl10, Sdccag8, Pogz, Mrpl41, Ttc36, Nudcd1, Cpa5, Ndufaf7, Col14a1, Neto2, Igsf10, Kctd1, Ankrd12, Tle4, Or2at4, Sfmbt2, Etl4, Ibtk, Slc22a19, Sub1,
Ppp1r12a, Nup107, Ppfibp1, Sdr16c5, Shtn1, Mtor, Dnd1, Mael, Inpp4b, Gpr151, Hdx, Tnni3k, Tfpi, Rrp12, Mrps30, Zfp804a, Cwc22, Cyp2c55, Plekhs1, Slc44a5, Mylk4, Zfp687, Clk4, Pramel16, Pemt,
Ctxn3, Pramel12, Agtr1a, Mstn, Septin6, Ccn3, Prrg3, Avl9, Arpp21, Agtr1b, Kcnq3, Ank2, Trpc4, Ube2d2a, Pnpla8, Itsn1, Asb3, Commd1b, Or8k1, Thrb, Gramd1c, Wwc2, Tubgcp3, Mrps15, C87977,
Macf1, Cyp20a1, Tff3, Abca8b, Diaph3, Ca1, Ptprz1, Tmem45a, Oog2, Gtf2ird2, Mrpl42, Tenm4, Cpne3, Tnip3, Nts, Calhm6, Cbfa2t2, Cep170, Tbrg1, Polr1a, Nhlh2, Bhmt2, Smad6, Egf, Kcnab1,
Rcan1, Tnc, Miga1, Cops7a

Transcription factor: Onecut2 (one cut domain, family member 2)
